Pathway: lipoxin biosynthesis
Species: Homo sapiens
Database: HumanCyc, ConsensusPathDB

Genes (3):
ALOX12, ALOX15, ALOX5
